Structure: epithelial layer of infundibulum
Species: Mus musculus
Database: Alliance of Genome Resources curated wild-type expression
Identifier: EMAPA:29899
Parent terms: part of oviduct infundibulum
Aspect: anatomical structure

Genes expressed here (4):
- Wt1 (WT1 transcription factor): (TS28, RNA in situ)
- Ksr1 (kinase suppressor of ras 1): (TS28, immunohistochemistry) PMID:12133899
- Lama1 (laminin, alpha 1): (TS28, RNA in situ)
- Rpusd4 (RNA pseudouridylate synthase domain containing 4): (TS28, RNA in situ)
